Relations of Homo sapiens CDC45 in MSigDB transcription factor motif sets, through Pathway Commons

CDC45 has its expression controlled by E2F1 [PMID 10692433]; ELK1; GABPA; GABPB2; MAFG; NFE2L1; SMAD1; TFDP1 [PMID 10692433].